Organism: Danio rerio
Source: FishEnrichr library GO Biological Process GeneRIF Predicted zscore
Set type: genes predicted for the term from their co-expression with genes already linked to it

Genes (129):
- actl6a (actin like 6A)
- alcamb (activated leukocyte cell adhesion molecule b)
- apela (apelin receptor early endogenous ligand)
- arf1 (ARF GTPase 1)
- arf5 (ADP-ribosylation factor 5)
- asb11 (ankyrin repeat and SOCS box containing 11)
- aurka (aurora kinase A)
- aurkb (aurora kinase B)
- avd (avidin)
- bmp2b (bone morphogenetic protein 2b)
- brd2a (bromodomain containing 2a)
- carm1 (coactivator associated arginine methyltransferase 1)
- ccnd1 (cyclin D1)
- ccne1 (cyclin E1)
- cdc25b (cell division cycle 25B)
- cdk1 (cyclin dependent kinase 1)
- cdk2 (cyclin dependent kinase 2)
- cdk9 (cyclin dependent kinase 9)
- cdt1 (chromatin licensing and DNA replication factor 1)
- cdx4 (caudal type homeobox 4)
- cenpw (centromere protein W)
- cfdp1 (chromatin remodeling protein CFDP1)
- cnot8 (CCR4-NOT transcription complex, subunit 8)
- ctcf (CCCTC-binding factor (zinc finger protein))
- cxcr4a (C-X-C motif chemokine receptor 4a)
- cyp26a1 (cytochrome P450 family 26 subfamily A member 1)
- ddx27 (DEAD-box helicase 27)
- ddx39ab (DExD-box helicase 39Ab)
- dhfr (dihydrofolate reductase)
- dhx16 (DEAH-box helicase 16)
- dkc1 (dyskerin pseudouridine synthase 1)
- dpy30 (dpy-30 histone methyltransferase complex regulatory subunit)
- dtl (denticleless E3 ubiquitin protein ligase adapter)
- dvl2 (dishevelled segment polarity protein 2)
- eif4ebp3l (eukaryotic translation initiation factor 4E binding protein 3, like)
- elavl1a (ELAV like RNA binding protein 1a)
- esco2 (establishment of sister chromatid cohesion N-acetyltransferase 2)
- etv4 (ETS variant transcription factor 4)
- ezh2 (enhancer of zeste 2 polycomb repressive complex 2 subunit)
- fbl (fibrillarin rRNA 2'-O-methyltransferase)
- foxh1 (forkhead box H1)
- foxi1 (forkhead box i1)
- gar1 (GAR1 ribonucleoprotein)
- gdf3 (growth differentiation factor 3)
- gemin2 (gem nuclear organelle associated protein 2)
- gsc (goosecoid)
- gspt1l (G1 to S phase transition 1, like)
- hcfc1a (host cell factor C1a)
- hdac1 (histone deacetylase 1)
- hells (helicase, lymphoid specific)
- her1 (hairy-related 1)
- her5 (hairy-related 5)
- her7 (hairy and enhancer of split related-7)
- her8a (hairy-related 8a)
- hes3 (hes family bHLH transcription factor 3)
- hes6 (hes family bHLH transcription factor 6)
- hspb1 (heat shock protein family B (small) member 1)
- id1 (inhibitor of DNA binding 1, HLH protein)
- irx7 (iroquois homeobox 7)
- kri1 (KRI1 homolog)
- larp7 (La ribonucleoprotein 7, transcriptional regulator)
- lbr (lamin B receptor)
- leo1 (LEO1 component of Paf1/RNA polymerase II complex)
- mapk14a (mitogen-activated protein kinase 14a)
- metap2b (methionyl aminopeptidase 2b)
- mych (myelocytomatosis oncogene homolog)
- naa10 (N-alpha-acetyltransferase 10, NatA catalytic subuni)
- ncaph (non-SMC condensin I complex, subunit H)
- nipblb (NIPBL cohesin loading factor b)
- nog1 (noggin 1)
- nolc1 (nucleolar and coiled-body phosphoprotein 1)
- nom1 (nucleolar protein with MIF4G domain 1)
- nop10 (NOP10 ribonucleoprotein homolog (yeast))
- nucleolin (nucleolin multifunctional protein)
- nup62l (nucleoporin 62 like)
- nusap1 (nucleolar and spindle associated protein 1)
- nxt2 (nuclear transport factor 2-like export factor 2)
- olig4 (oligodendrocyte transcription factor 4)
- pcna (proliferating cell nuclear antigen)
- pes1 (pescadillo ribosomal biogenesis factor 1)
- pias4a (protein inhibitor of activated STAT, 4a)
- pip5k1aa (phosphatidylinositol-4-phosphate 5-kinase, type I, alpha, a)
- plrg1 (pleiotropic regulator 1)
- polr1c (RNA polymerase I and III subunit C)
- polr1d (RNA polymerase I and III subunit D)
- pou5f3 (POU domain, class 5, transcription factor 3)
- prim1 (DNA primase subunit 1)
- prmt5 (protein arginine methyltransferase 5)
- prmt6 (protein arginine methyltransferase 6)
- prps1a (phosphoribosyl pyrophosphate synthetase 1A)
- psenen (presenilin enhancer, gamma-secretase subunit)
- rac1a (Rac family small GTPase 1a)
- rap1aa (RAP1A, member of RAS oncogene family a)
- rarab (retinoic acid receptor, alpha b)
- ror2 (receptor tyrosine kinase-like orphan receptor 2)
- ruvbl1 (RuvB-like AAA ATPase 1)
- ruvbl2 (RuvB-like AAA ATPase 2)
- ryk (receptor like tyrosine kinase)
- sae1 (SUMO1 activating enzyme subunit 1)
- sall4 (spalt-like transcription factor 4)
- sec13 (SEC13 homolog, nuclear pore and COPII coat complex component)
- selenoh (selenoprotein H)
- sfrp1a (secreted frizzled-related protein 1a)
- slc43a1a (solute carrier family 43 member 1a)
- smad5 (SMAD family member 5)
- smarca4a (SWI/SNF related BAF chromatin remodeling complex subunit ATPase 4a)
- smo (smoothened, frizzled class receptor)
- smyd5 (SMYD family member 5)
- snai1a (snail family zinc finger 1a)
- snu13b (SNU13 homolog, small nuclear ribonucleoprotein b (U4/U6.U5))
- snw1 (SNW domain containing 1)
- sox19a (SRY-box transcription factor 19a)
- sox3 (SRY-box transcription factor 3)
- sp5l (Sp5 transcription factor-like)
- ssrp1a (structure specific recognition protein 1a)
- stm (starmaker)
- tbx16 (T-box transcription factor 16)
- tdgf1 (teratocarcinoma-derived growth factor 1)
- tomm22 (translocase of outer mitochondrial membrane 22 homolog (yeast))
- tor1 (torsin family 1)
- tp53 (tumor protein p53)
- ttk (ttk protein kinase)
- unga (uracil DNA glycosylase a)
- utp25 (UTP25 small subunit processor component)
- vgll4l (vestigial like 4 like)
- vox (ventral homeobox)
- vrtn (vertebrae development associated)
- wdr18 (WD repeat domain 18)
- ybx1 (Y box binding protein 1)

Set: telomere maintenance (GO:0000723)
